microRNA set: NDUFB4
Species: Homo sapiens
Database: miEAA, miRTarBase mature

microRNAs (1):
hsa-miR-26b-5p
